# Hsp70 protein binding

Organism: Homo sapiens
Source: Harmonizome dataset GO Molecular Function Annotations 2025
Set type: molecular function
Association: gene-molecular function associations from curated gene annotations
Measurement: association by literature curation

Interacting selectively and non-covalently with Hsp70 proteins, any of a group of heat shock proteins around 70kDa in size. (Gene Ontology, GO_0030544)

Genes (34):
CYP1A1, CYP2E1, DNAJA1, DNAJB1, DNAJB12, DNAJB14, DNAJB2, DNAJC10, DNAJC18, DNAJC2, DNAJC8, DRC9, ERN1, FICD, GPR37, HDAC8, HIKESHI, METTL21A, MVD, NOD2, PACRG, PGLYRP1, PPEF2, PPID, PPP1R9B,
PRKN, RNF207, RPS3, SACS, SNCA, ST13, STUB1, TSC1, TTC4

Link: http://amigo.geneontology.org/amigo/term/GO:0030544
